dilated cardiomyopathy 1M
Homo sapiens, Rat Genome Database disease ontology annotations

A dilated cardiomyopathy that has material basis in mutation in the CSRP3 gene on chromosome 11p15.

Identifier: DOID:0110449
Synonyms: CMD1M
Parent terms: is a monogenic disease; is a dilated cardiomyopathy
Evidence codes: EXP inferred from experiment; IAGP association of genotype and phenotype; ISS sequence or structural similarity

Genes annotated directly (1):
- CSRP3 (cysteine and glycine rich protein 3): EXP from CTD; IAGP from OMIM; IAGP from ClinVar PMID:12642359; 10 more
